autosomal recessive nonsyndromic deafness 108
Homo sapiens, Rat Genome Database disease ontology annotations

An autosomal recessive nonsyndromic deafness that has material basis in homozygous mutation in the ROR1 gene on chromosome 1p31.

Identifier: DOID:0080263
Synonyms: autosomal recessive deafness 108; DFNB108; HEARING LOSS, AUTOSOMAL RECESSIVE 108; ROR1-RELATED CONDITION
Parent terms: is a autosomal recessive nonsyndromic deafness
Evidence codes: IAGP association of genotype and phenotype

Genes annotated directly (1):
- ROR1 (ROR family WNT receptor 1): IAGP from OMIM; IAGP from ClinVar PMID:25741868; IAGP from ClinVar PMID:28492532
